# increased transversion frequency

Organism: Schizosaccharomyces pombe
Source: PomBase single-locus phenotype annotations

A cell phenotype observed in the vegetative growth phase of the life cycle in which transversion mutations occur at a higher frequency than normal.

Genes whose perturbation gives this phenotype (1):
- uve1 (endonuclease Uve1): uve1delta (deletion, Other) PMID:14599746

Identifier: FYPO:0006688
Parent terms: is a mutator
